extrinsic component of omegasome membrane
Drosophila melanogaster, Gene Ontology annotations

The component of the omegasome membrane consisting of gene products and protein complexes that are loosely bound to one of its surfaces, but not integrated into the hydrophobic region.

Identifier: GO:0097629
Synonyms: extrinsic to omegasome membrane
Parent terms: is a extrinsic component of organelle membrane; part of omegasome membrane
Aspect: cellular component
Evidence codes: IBA biological aspect of ancestor

Genes annotated directly (1):
- Atg14 (Autophagy-related 14): is active in, IBA
